M14.19 Inflammation
Homo sapiens, BloodGen3 blood transcription modules

Module aggregate: A33
Method: co-expression across 16 blood transcriptome conditions

Genes (23):
SLCO3A1, HCG27, WWC3, RERE, JUNB, SEMA4D, PHC2, SLC16A5, IFRD1, ARRB2, RGL2, IL17RA, PLPPR2, GAB2, LTBR, MAN2A2, SBNO2, RNF19B, ACOX1, RAB24, TREML2, MTARC1, FRAT1
